Gene set: hsa-miR-4694-3p
Species: Homo sapiens
Database: Harmonizome dataset TargetScan Predicted Conserved microRNA Targets
Link: http://www.targetscan.org/cgi-bin/targetscan/vert_70/targetscan.cgi?mirg=hsa-miR-4694-3p
Set type: microRNA
Association: target gene-microRNA associations predicted using conserved miRNA seed sequences
Measurement: association by computational motif search

Genes (550):
ZC3H12C, MCC, NMI, HNRNPH2, RPL36A-HNRNPH2, DIDO1, NIPBL, GABRA4, LYZL1, TMEM94, STAC, SEPTIN2, SLC10A7, TOMM20L, LGI1, ENTREP1, VPS53, AOX1, CCT3, TMEM178A, ARID4B, MTSS1, TPK1, TET3, EVI5,
FHDC1, CCDC170, MROH8, ELAVL2, SFR1, PSMA7, TMEM41B, DHX35, PSIP1, LPAR1, XBP1, LPCAT2, CHAMP1, NUBPL, TCEA1, MYOF, FUBP1, CMYA5, UBE2W, PGAP1, ZNF76, PUM2, MAN1A2, DNAJC18, RBM47,
UBE2G1, SVEP1, OMD, CREB3L2, METTL21A, FGF13, ANKRD17, ZIC2, POLR1E, UBR5, FBXO3, MAP3K7CL, POFUT2, RAB7A, RTP1, PPP2CA, SFRP1, DEPDC5, VTA1, CFLAR, EVI2B, MRTFB, ACAP2, CEP170, PAN3,
FAM180A, ABHD13, TOMM20, PIGF, FAXC, PPP2R3A, CNOT6L, REV3L, CHD1, NEUROD4, PRRC2C, TPD52L3, SENP1, RDX, TIAL1, NCAPD3, SLC6A8, RBM25, BAZ2B, ARFGEF2, MAPRE1, TLNRD1, PIK3AP1, CBL, ATG14,
ANKRD34B, BCL2L2, EEF2K, SAFB2, ZNF470, RSU1, EBF3, CEP68, RYR2, BRME1, HDAC3, CCDC89, PPARGC1B, TAF4, CEP128, ESCO1, PAK2, NOL8, RANBP9, NUP153, C1orf21, RHEB, C9, PLPP3, WT1,
SIX3, UNK, IHO1, NEK7, H3-3A, VDAC1, ATP6V1C1, ARHGAP26, SMARCA5, EMP2, MAP4, YIPF6, UPK1B, CLDN1, ARID4A, CSRNP3, ITFG2, CTXN2, CREBL2, SEMA6D, ESRP2, FBXO21, PRKAA1, TRAPPC10, SIKE1,
CEP44, TTC1, CDH17, DLG2, MREG, PTPRD, ATP2B2, BEND4, C1orf122, AGL, YPEL2, KLHL7, RNMT, PLPP5, LNPK, GALNT2, CCBE1, CYB5B, SLFN5, EIF4G2, NHS, PIP4K2B, DDX27, IL1RAP, CPEB1,
MED1, MAP3K20, RPGRIP1L, CORO1C, NPNT, UBE2D2, EIF2AK3, ARHGAP39, SEPTIN6, ERGIC1, UHMK1, FSTL5, NPTX2, GOLGA1, RERE, BBOF1, BEND3, METAP2, PABIR2, ZC3H12B, GLUL, SMIM8, ADAMTS6, RGS17, MED13L,
CALM1, SLC71A1, FECH, NPAS4, MAPT, ZSWIM6, ALDH1A2, ZNF319, SZRD1, SPCS3, SEMA3A, USP14, INPP5A, MYSM1, SGTB, RNF182, SDC2, RAB3B, FBXL2, CSNK1G3, KLF11, RBM8A, ARHGAP31, PHC3, IL13RA1,
PFKFB3, MTF1, EDA, APBB2, RPL23A, TAF9B, DBT, SRI, TDRD6, ZNF618, RNF141, PFN2, PPM1A, TSHZ3, EIF2S1, AKIRIN1, GLI3, SERF2, WAC, IL33, QKI, BRD4, ABCE1, KDM5A, AUTS2,
JPH2, PRUNE2, AJUBA, SORBS1, ESRRG, MRGPRX2, SYN1, CYP20A1, YWHAZ, TIGD7, MMP16, FAM177A1, CALB1, PPP4R3B, RNF125, CDADC1, EIF4B, POPDC1, C1D, ARB2A, MTURN, MOB3B, RAB11A, CACYBP, PPP2R5C,
NFIB, GAGE1, HNRNPU, SPTBN1, RIOX2, PHIP, TMEM33, JCHAIN, YPEL4, UBE2H, SLC12A6, TSGA10, HIC1, GINS4, SHOC2, GAL3ST4, MATN3, RASGEF1A, PRICKLE2, NRIP1, LTN1, NUMB, OTUD1, CNTLN, MED12,
EEF1A1, GLRA3, LDLRAD3, TNRC6B, SLC12A5, MAPK4, RASGRF1, PTPN11, EIF4EBP2, IPMK, NETO1, ERBB2, FLRT3, GAB2, UBP1, NEBL, SDC3, USP8, LINC02694, NR3C1, ANKRD50, HMG20A, AGFG1, TMEM248, HAPSTR1,
FHIP2A, ITGA2, SEMA5A, CDH23, VMA21, F5, RAP1GDS1, CCDC88A, CDC42SE1, RPRD1A, MARF1, NSD2, SPTB, CLEC12B, SHISA9, HACE1, SNX9, SS18L1, FAM107B, PWWP3B, TPD52, RAB31, NUS1, TMEM218, FXR1,
CPEB2, ARHGAP29, HECW2, TMEM221, RORA, PTP4A1, RFLNB, FOXP2, CSNK1A1, CYLD, CLSTN3, GLG1, ZNF583, UVRAG, NANP, GGT7, MBNL1, SPSB1, DPP3, RAB14, C4orf46, CLIC4, TSHZ2, SMAD4, DHX40,
STC2, CALCRL, MAML3, BCL11A, HTR4, CACNG7, TPM3, KAT6B, MOB4, ENSA, HSPE1-MOB4, LIFR, FOXK2, BNC2, STAMBP, MSRB3, GALNT7, AKAP6, GRM5, RAB27B, MBOAT1, PPP2R2A, MRS2, SLC8A1, ZNF148,
L2HGDH, NDFIP2, GGA2, MAP3K13, RIMS2, RASSF6, GXYLT1, NAV2, ZNF81, HMGB3, BACE1, NMT1, DLAT, CASKIN1, AQP9, KIF1B, TNRC6C, LRRC55, SAMD12, ELL2, KITLG, SRSF3, PTCHD1, LRP8, EVA1A,
TPD52L2, ATXN3, RABL3, CREB5, ENAH, MAPK10, GABBR2, CEP41, TCF7, ETF1, SENP7, SYNCRIP, RCOR1, PTPRB, PDK3, TMEM64, STX16, CCND1, SIK2, SV2B, TAFA5, KIF3A, DEPDC1, IRAG1, HACD3,
PCDH17, CREBZF, SP7, SNRK, APAF1, LIN54, GDAP1, TAOK1, SLC24A2, FBXL16, CACNG2, TMEM135, TPRG1, RBBP9, ABTB3, GYS1, TBC1D8B, MXD1, TMEM242, HTR2C, DIXDC1, SNX27, ARID2, USP46, MBNL3,
HNRNPA3, EPHA7, FBXO32, UBE2QL1, PCLO, CHIC1, CPEB4, LIN7C, GPR173, NKAIN1, ETV1, MARCHF1, ZNF282, SLC16A9, ONECUT2, ARIH1, VAPB, RTKN2, SETBP1, SEL1L, ITCH, SPATA13, GPC6, BRD2, PEAK1,
BCL2, NALF2, SHANK2, GATAD2B, UBN2, KLHL24, MCTS1, SLC4A7, REEP5, SLAIN2, FBXO28, HOOK1, SH3BGRL2, MOB1B, WIPF2, C11orf87, USP22, TRPS1, TNPO1, CPLX2, FUT9, CPD, CCDC6, SLCO3A1, DENND1B,
DNAL1, HYCC2, NPTXR, DNAJC21, MID2, LRRC8B, NEMP1, WSCD1, PTPN14, KCNN3, FMN1, TMEM213, ABHD2, LPP, FOXO3, MACC1, UNC80, TGFBR1, TRIM66, CDHR3, UCK2, PEG10, RUNX2, RLIM, IGF2
